Signature: Prostate_Ashida04_63genes
Species: Homo sapiens
Database: GeneSigDB
Description: Table 2 Down-regulated genes from normal epithelium to prostate tumors (PINs and PCs)
Tissue: Prostate
Study organism: Human
Platform: Custom cDNA Array
Source paper: PMID 15342375, Table21

Genes (60):
AC087465.1, ACTC1, ANO6, ANXA2, ARHGDIB, ASS1, BHLHE40, C1R, C3, CACNG3, CD74, CDH3, CFB, CFH, CFI, COL7A1, CUX1, CX3CL1, FCGR3B, FGFR2, FHL2, FLNA, GATA3, GBP2, GPC1,
GPRC5A, GPX2, GPX3, HLA-DRB4, HOXD11, IER3, IGFBP3, IRF1, ITGB4, KRT7, LTF, LY6E, MFGE8, MMP7, MUC1, MXRA5, MXRA8, MYL9, NCOA7, ORM1, PDLIM1, PROM1, PTGDS, RCAN2, SERPINB1,
SERPING1, SLC16A5, SMARCD3, SOCS3, TOP2B, VCAN, WFDC2, WIF1, ZFYVE26, ZNF827
